Gene list: Glutamate Release
Species: Homo sapiens
Database: Enrichr library Elsevier Pathway Collection
Set type: genes taking part in a curated pathway
Resource: http://www.transgene.ru/disease-pathways/

Genes (10):
- SLC38A3 (solute carrier family 38 member 3)
- SLC17A8 (solute carrier family 17 member 8)
- SLC7A6 (solute carrier family 7 member 6)
- SLC1A5 (solute carrier family 1 member 5)
- SLC1A2 (solute carrier family 1 member 2)
- SLC17A6 (solute carrier family 17 member 6)
- SLC17A7 (solute carrier family 17 member 7)
- SLC38A1 (solute carrier family 38 member 1)
- SLC1A1 (solute carrier family 1 member 1)
- SLC1A3 (solute carrier family 1 member 3)
